20559549
Homo sapiens, miEAA, miRBase Pubmed precursor

microRNAs (2):
- hsa-mir-3665
- hsa-mir-3666
